Gata4 (GATA binding protein 4)
Mus musculus, RegNetwork

Targets (25):
- Smad4 (SMAD family member 4)
- Pou5f1 (POU domain, class 5, transcription factor 1)
- Ctcf (CCCTC-binding factor)
- Taf3 (TATA-box binding protein associated factor 3)
- Smarcd3 (SWI/SNF related BAF chromatin remodeling complex subunit D3)
- Nkx2-5 (NK2 homeobox 5)
- Ezh2 (enhancer of zeste 2 polycomb repressive complex 2 subunit)
- Ppara (peroxisome proliferator activated receptor alpha)
- Thap11 (THAP domain containing 11)
- Rnf2 (ring finger protein 2)
- Pcgf2 (polycomb group ring finger 2)
- Smad1 (SMAD family member 1)
- Smad3 (SMAD family member 3)
- Zfpm2 (zinc finger protein, multitype 2)
- Smad2 (SMAD family member 2)
- Ptk2 (PTK2 protein tyrosine kinase 2)
- Gata6 (GATA binding protein 6)
- Med1 (mediator complex subunit 1)
- Polr2a (polymerase (RNA) II (DNA directed) polypeptide A)
- Smarca4 (SWI/SNF related, matrix associated, actin dependent regulator of chromatin, subfamily a, member 4)
- Tbp (TATA box binding protein)
- Jarid2 (jumonji and AT-rich interaction domain containing 2)
- Rybp (RING1 and YY1 binding protein)
- Ubc (ubiquitin C)
- Ep300 (E1A binding protein p300)
